Set: Hydroxyl Radical
Species: Homo sapiens
Database: Harmonizome dataset CTD Gene-Chemical Interactions
Link: http://ctdbase.org/detail.go?type=chem&acc=D017665
Set type: chemical
Association: gene-chemical associations by manual literature curation
Measurement: association by literature curation

Genes (9):
XDH, CBLIF, LPA, MT3, ODC1, ACO2, SERPINE1, CAT, POR
